Organism: Homo sapiens
Source: Gene Ontology annotations
Aspect: biological process
Evidence codes: IDA direct assay; IEA electronic annotation; IMP mutant phenotype; ISS sequence or structural similarity

Genes annotated directly (4):
- AZU1 (azurocidin 1): involved in, IDA PMID:2312733
- ELANE (elastase, neutrophil expressed): involved in, IDA PMID:28574339
- MPO (myeloperoxidase): involved in, IDA PMID:22131345; IDA PMID:22902565; IDA PMID:28574339; IDA PMID:40963017; 2 more
- PCYOX1L (prenylcysteine oxidase 1 like): involved in, ISS; IEA

Further genes annotated to more specific terms (3):
DAO F2 TREM1

GO term: neutrophil-mediated killing of bacterium
The directed killing of a bacterium by a neutrophil.
Identifier: GO:0070944
Synonyms: neutrophil mediated killing of bacterium
Parent terms: is a neutrophil-mediated killing of symbiont cell; part of defense response to bacterium
Child terms with annotated genes: neutrophil-mediated killing of gram-negative bacterium (4)
